leading edge membrane
Rattus norvegicus, Gene Ontology annotations

The portion of the plasma membrane surrounding the leading edge of a motile cell.

Identifier: GO:0031256
Parent terms: is a cellular anatomical structure; part of plasma membrane; part of cell leading edge
Child terms with annotated genes: lamellipodium membrane (23); ruffle membrane (90); neuron projection membrane (86)
Aspect: cellular component
Evidence codes: IBA biological aspect of ancestor; IEA electronic annotation; ISO sequence orthology

Genes annotated directly (3):
- Myo1g (myosin IG): located in, IEA; ISO
- Epha2 (Eph receptor A2): located in, IEA; ISO
- Arhgap44 (Rho GTPase activating protein 44): is active in, IBA | located in, IEA; ISO

Genes annotated directly: located in, ISO (5):
- Scimp (SLP adaptor and CSK interacting membrane protein)
- Amph (amphiphysin)
- Dock8 (dedicator of cytokinesis 8)
- Ptprk (protein tyrosine phosphatase, receptor type, K)
- Cdc42 (cell division cycle 42)

Further genes annotated to more specific terms (189):
Abca7, Ache, Adam17, Adgrv1, Adora1, Adora2a, Aif1, Aif1l, Akap5, Akt2, Ank1, Antxr1, Apc, Apc2, Appl2, Arf4, Arhgef2, Arpc2, Atf4, Atp1a3, Atp2b1, Atp2b2, Atp6ap2, Bmx, C2cd5,
Cacna1b, Cacna1d, Cacng8, Cd44, Cdc37, Cfl1, Chrna7, Cib1, Clasp2, Clcn2, Cntnap2, Cspg4, Dagla, Ddn, Diaph1, Dlc1, Dnm2, Dpp4, Drd1, Eef1a1, Egfr, Epb41l3, Epb41l5, Eps8, Eps8l1,
Eps8l2, Erbb2, Ezr, Fam107a, Fap, Fgr, Gabarapl1, Gabbr1, Gabra1, Gabra2, Gabra3, Gabra4, Gabra5, Gabra6, Gabre, Gabrg1, Gabrg2, Gabrg3, Gper1, Gria1, Gria2, Grin1, Grin2a, Hcn1, Hcn2,
Hip1r, Hpca, Icam5, Inpp5j, Inpp5k, Insr, Itga5, Itga8, Itgav, Itgb1, Itgb3, Jcad, Kank1, Kcna2, Kcnb1, Kcnc1, Kcnc2, Kcnc3, Kcnc4, Kcnh1, Kcnj11, Kcnn4, Lamp5, Macf1, Mapk8ip3,
Mapt, Mpp2, Mtmr6, Mtmr9, Mtss2, Myo1c, Myo1d, Myo6, Nckap1, Ngfr, Nme1, Nradd, Oprd1, Oprm1, Pacsin1, Pacsin2, Pak1, Palm, Pde9a, Pdpn, Pdxp, Piezo1, Pip5k1a, Pip5k1c, Pkhd1l1,
Pla2g4f, Plcg1, Plcg2, Plek, Plek2, Plekha1, Plekho1, Plxnd1, Ppp1r9b, Psd, Psd2, Psd3, Psd4, Ptprj, Ptprz1, Rab40b, Rac1, Rap2a, Rasgrp2, Reg1a, Rhoa, Rig1, Ripor2, Robo1, Robo2,
Rps3, Rps3l1, Sgce, Sh3bgrl3, Sh3yl1, Shisa6, Shisa7, Shisa9, Slc12a5, Slc1a2, Slc39a6, Slc9a5, Sntg1, Spata13, Spry2, Sptbn1, Src, Stx4, Syne2, Synj2, Tacr3, Tesc, Tescl, Them4, Thy1,
Tiam1, Tirap, Tpm1, Trpc2, Trpv1, Trpv4, Twf1, Unc5a, Ush2a, Vasp, Vezt, Wls, Wwc1, Xndc1n
